Set: MP:0001552 increased circulating triglyceride level
Species: Mus musculus
Database: Enrichr library MGI Mammalian Phenotype 2017
Set type: genes associated with a phenotype

Genes (130):
Abca1, Abcg5, Abcg8, Acacb, Adcyap1, Adipoq, Agpat2, Akr1b10, Alms1, Alpi, Ampd2, Apc, Apoa1, Apoa5, Apob, Apoc1, Apoc2, Apoc4, Apoe, Aqp8, Aqp9, Bglap, Bmal1, Brd2, Bscl2,
Cav1, Cavin1, Cdk4, Cebpa, Cep19, Clock, Cog2, Col18a1, Cpe, Cpt1c, Crh, Crtc1, Csf2, Scp2, Cth, Cyb561, Cyp19a1, Cyp27a1, Ecscr, Epm2a, Ezh2, Fabp3, Fgf21, Foxa2, Fto,
G6pc1, Gna11, Gnas, Gpr26, Hadh, Il21r, Insr, Irs1, Irs2, Itga8, Kcna6, Kdm3a, Kmt2b, Lamb2, Lcat, Ldlr, Ldlrap1, Lep, Lepr, Lipc, Lipg, Lipi, Lmf1, Lpin1, Lpl,
Lrp6, Lypd3, Gck, Mecp2, Mgat4a, Mta1, Muc2, Neil1, Nfasc, Nos1, Nos2, Nos3, Nqo1, Nr1h4, Nuak2, Oca2, Oma1, Osbpl8, Osmr, Pck1, Pdgfrb, Pik3c2g, Plagl2, Plvap, Pon3,
Ppara, Ppard, Pparg, Ppargc1b, Ppp1r3c, Prkab2, Rapgef3, Rnf10, Rrm2b, Rsbn1, Cd36, Scarb1, Sec61a1, Sik3, Sirt3, Slc37a4, Slc38a10, Slc40a1, Snap25, Soat2, THUMPD3-AS1, Tlr5, Tnfaip1, Tra2b, Trpc2, Txnip,
Ube2b, Vldlr, Wrn, Zeb1
